Kinase: IKBKE (inhibitor of nuclear factor kappa B kinase subunit epsilon)
Species: Homo sapiens
Database: KEA3, PhosD.All library
Content: substrates predicted by PhosD

Predicted substrates (362):
ABL1, ACVR1B, ACVRL1, AKAP13, AKT1, AKT2, ALK, APBA2, APBB1, APPL1, AR, ARAF, ARHGDIA, ARHGEF11, ARHGEF15, ARHGEF2, ARHGEF6, ARHGEF7, ARRB1, ARRB2, ASCC3, ATM, AURKA, BARD1, BAZ1B,
BCL3, BIRC2, BIRC3, BIRC7, BMPR2, BRAF, BRCA1, BTK, CAMK2A, CAMK4, CAMKK1, CBL, CBLL1, CD4, CD7, CDK11B, CDK2, CDK6, CDK7, CDK8, CDK9, CDKN2A, CHD3, CHD4, CHD9,
CHEK1, CHFR, CHUK, CLK2, COPS2, COPS3, CSK, CSNK1A1, CSNK1G1, CSNK2A1, CSNK2A2, CUL1, CUL2, CUL3, CUL4B, CUL5, DAB2IP, DDX1, DDX17, DDX18, DDX21, DDX27, DDX3X, DDX3Y, DDX5,
DDX50, DDX54, DHX15, DHX30, DHX9, DPF1, DPF2, DPF3, DSTYK, DTX3, E2F1, EGFR, EHMT1, EHMT2, EIF2AK2, EIF3A, EIF3C, EIF3E, EIF3K, EIF3M, EIF4A1, EIF4A2, EIF4A3, EP400, EPB41L5,
ERBB2, ERBB3, ERG, ESR1, ESR2, ESRRA, EZR, FLNA, FLNB, FN1, FOXG1, FOXO1, FOXO3, FOXO4, GAB2, GATA1, GATA2, GPS1, GRB10, GRK2, GRK5, GSK3A, GSK3B, GTF2H1, H1-2,
HACE1, HCFC1, HCFC2, HDAC6, HSF1, IBTK, ICAM1, IFIH1, IGF1R, IGSF8, IKBKB, IKBKE, ILK, ING1, ING4, INSR, IQSEC1, IRAK1, IRF1, IRF2, IRF3, IRF5, IRF7, IRF8, IRF9,
IRS1, IRS2, IRS4, JADE1, JAK2, KAT6A, KDM1A, KDM2A, KDM4B, KDM5A, KIF1A, KMT2D, LATS1, LCK, LRRK2, LRSAM1, LTN1, MALT1, MAP2K4, MAP2K6, MAP3K1, MAP3K11, MAP3K14, MAP3K2, MAP3K3,
MAP3K5, MAP3K7, MAP3K8, MAPK1, MAPK10, MAPK14, MAPK3, MAPK6, MAPK8, MAPK8IP1, MAPK9, MAPKAPK2, MARK2, MDM4, MKI67, MKNK2, MNAT1, MSN, MST1R, MTOR, MTPN, MUL1, MYLK2, NF2, NFKB1,
NFKB2, NFKBIA, NFKBIB, NFKBIE, NLK, NOTCH1, NR0B1, NR0B2, NR1H2, NR1H3, NR1H4, NR2C1, NR2C2, NR2F1, NR2F6, NR3C1, NR4A1, NSD1, PA2G4, PAK1, PAK6, PDPK1, PGR, PHF10, PHLPP1,
PHLPP2, PIAS3, PIAS4, PIK3CA, PKN1, PKN2, PLCG1, PLK1, PLXNA1, PLXNB1, PML, PPARA, PPARD, PPARG, PPP1R13L, PREX1, PRKACA, PRKCA, PRKCB, PRKCD, PRKCG, PRKCH, PRKCI, PRKCQ, PRKCZ,
PRKD3, PRKDC, PRP4K, PRPF19, PSMD10, PSMD12, PSMD3, PSMD6, PTPN13, RAF1, RANBP1, RARA, RBBP6, RBCK1, RBX1, RDX, REL, RELA, RELB, RFX4, RGS3, RIGI, RIOK2, RIPK1, RIPK2,
RIPK3, RLIM, RNF11, RNF115, RNF14, RNF2, RNF25, RNF31, RNF7, ROCK2, RPA2, RPS6KA1, RPS6KA3, RPS6KA5, RPS6KB1, RXRA, SCYL2, SGK1, SGK3, SH2B2, SH3RF1, SHC1, SLK, SMAD1, SMAD2,
SMAD3, SMAD4, SMAD7, SMARCA2, SMARCA4, SMARCAD1, SMARCC1, SMARCC2, SNIP1, SNRNP200, SOS1, SOS2, SPI1, SPTBN1, SRC, SRPK1, SRPK2, SSB, STAT1, STAT3, STAT5A, STAT6, STK16, STK3, STK4,
STRADB, STUB1, TBC1D4, TBK1, TBR1, TGFBR1, TGM2, THRA, THRB, TLK2, TOPORS, TP53, TP53BP2, TP63, TRAF2, TRAF3, TRAF6, TRIB3, TRIM13, TRIM21, TRIM24, TRIM25, TRIM27, TRIM28, TRIM32,
TRIM59, TRIM6, TRIM8, TRRAP, TTC3, ULK2, VAV3, VCAM1, VDR, WNK4, XIAP, ZDHHC17
